Organism: Caenorhabditis elegans
Source: Alliance of Genome Resources disease annotations
Evidence codes: IEA electronic annotation

Associated genes (1):
- coq-5 (2-methoxy-6-polyprenyl-1,4-benzoquinol methylase, mitochondrial): implicated via orthology, IEA based on COQ5 (Hsa)

Disease: primary coenzyme Q10 deficiency 9
A coenzyme Q10 deficiency disease characterized by onset in the first decade of life of cerebellar ataxia associated with cerebellar atrophy that has material basis in mutation homozygous or compound heterozygous in the COQ5 gene on chromosome 12q24.31.
Identifier: DOID:0112138
Synonyms: COQ10D9
Parent terms: is a coenzyme Q10 deficiency disease; is a autosomal recessive disease
